GAST
Homo sapiens, Enrichr library BioPlex 2017

Set type: proteins that physically interact with the named protein or belong to its complex
Resource: http://bioplex.hms.harvard.edu/

Genes (10):
ZER1, HECTD3, XAGE3, ATE1, GTSE1, NME2P1, ZZEF1, BCAR3, CROCCP2, PCDHB16
